# negative regulation of protein localization to plasma membrane

Organism: Gallus gallus
Source: Gene Ontology annotations
Aspect: biological process
Evidence codes: IEA electronic annotation

Any process that stops, prevents or reduces the frequency, rate or extent of protein localization to plasma membrane.

Genes annotated directly: involved in, IEA (13):
- PPP2R5A (protein phosphatase 2 regulatory subunit B'alpha)
- TMEM59 (transmembrane protein 59)
- SFN (stratifin)
- LRRC15 (leucine rich repeat containing 15)
- ABI3 (ABI family member 3)
- TMBIM1 (transmembrane BAX inhibitor motif containing 1)
- PID1 (phosphotyrosine interaction domain containing 1)
- PICALM (phosphatidylinositol binding clathrin assembly protein)
- BCL2L1 (BCL2 like 1)
- CLTC (clathrin heavy chain)
- RHOQ (ras homolog family member Q)
- WNK4 (WNK lysine deficient protein kinase 4)
- DAB2 (DAB adaptor protein 2)

Further genes annotated to more specific terms (4):
LYPLAL1, CSK, PKDCCA, LYPLA1

Identifier: GO:1903077
Synonyms: down regulation of protein localisation in plasma membrane; down regulation of protein localization in plasma membrane; down regulation of protein localization to plasma membrane; down-regulation of protein localisation in plasma membrane; down-regulation of protein localization in plasma membrane; down-regulation of protein localization to plasma membrane
Parent terms: is a regulation of protein localization to plasma membrane; is a negative regulation of protein localization to cell periphery; is a negative regulation of protein localization to membrane
Regulates: negatively regulates protein localization to plasma membrane
Child terms with annotated genes: negative regulation of Golgi to plasma membrane protein transport (4)
